# phagocytosis, engulfment

Organism: Homo sapiens
Source: Harmonizome dataset GO Biological Process Annotations 2023
Set type: biological process
Association: gene-biological process associations from curated gene annotations
Measurement: association by literature curation

The internalization of bacteria, immune complexes and other particulate matter or of an apoptotic cell by phagocytosis, including the membrane and cytoskeletal processes required, which involves one of three mechanisms: zippering of pseudopods around a target via repeated receptor-ligand interactions, sinking of the target directly into plasma membrane of the phagocytosing cell, or induced uptake via an enhanced membrane ruffling of the phagocytosing cell similar to macropinocytosis. (Gene Ontology, GO_0006911)

Genes (31):
ITGB2, BIN2, DOCK1, ARHGAP12, THBS1, GSN, XKR8, TIMD4, MYH9, ELMO1, XKR4, XKR6, ARHGAP25, XKR9, MSR1, XKR5, MARCO, RAC1, ADGRB1, ITGAM, GULP1, MEGF10, VAMP7, AIF1, RAC3,
XKR7, HAVCR1, CD36, FCGR2B, CDC42, SH3BP1

Link: http://amigo.geneontology.org/amigo/term/GO_0006911
